Organism: Schizosaccharomyces pombe
Source: PomBase single-locus phenotype annotations

Genes whose perturbation gives this phenotype (6):
- nak1 (PAK-like kinase Nak1): nak1-125 (amino_acid_mutation, Not assayed or wild type, microscopy) PMID:16096637
- orb6 (serine/threonine protein kinase Orb6): orb6-25 (unknown, Not assayed or wild type, microscopy) PMID:16096637
- scd1 (RhoGEF Scd1): scd1delta (deletion, microscopy) PMID:29930085
- tea1 (cell end marker Tea1): tea1delta-200 (partial_amino_acid_deletion, Not assayed or wild type, microscopy) PMID:12034771
- tea2 (kinesin family plus-end directed microtubule motor Tea2): tea2-1 (amino_acid_mutation, Not assayed or wild type, microscopy) PMID:15177031; tea2delta (deletion, microscopy) PMID:11018050; tea2delta (deletion, microscopy) PMID:15177031
- tip1 (CLIP170 family protein Tip1): tip1delta (deletion, microscopy) PMID:15177031

Phenotype: abolished protein localization to cell tip during mitotic interphase
A cell phenotype observed in the vegetative growth phase of the life cycle in which the localization of a protein to the cell tip does not occur during interphase of the mitotic cell cycle.
Identifier: FYPO:0003329
Synonyms: abolished protein localisation to cell tip during mitotic interphase; abolished protein localization to cell end during mitotic interphase; abolished protein localization to cell tip during mitotic interphase during vegetative growth; protein localization to cell tip abolished during mitotic interphase
Parent terms: is a abolished protein localization to cell tip during vegetative growth
Child terms with annotated genes: abolished protein localization to old cell tip during mitotic interphase (1)
